outer dense plaque of desmosome
Mus musculus, Gene Ontology annotations

The desmosomal part containing plakoglobins, plakophilins, the N-termini of desmoplakins, as well as the cytoplasmic tails of the desmosomal cadherins, which together attach the plaque to the plasma membrane.

Identifier: GO:0090636
Parent terms: is a cellular anatomical structure; part of desmosome
Aspect: cellular component
Evidence codes: ISS sequence or structural similarity

Genes annotated directly (1):
- Vcl (vinculin): located in, ISS
